Organism: Caenorhabditis elegans
Source: WormBase anatomy annotations

Genes expressed here (8):
- mab-5 (Homeobox protein mab-5): WBPaper00001639
- ten-1 (EGF-like domain-containing protein;Teneurin-1;Tox-GHH domain-containing protein): WBPaper00025239
- eor-1 (C2H2-type domain-containing protein;Zinc finger protein): WBPaper00040986
- elt-6 (Transcription factor elt-6): WBPaper00004833
- nhr-2 (Nuclear hormone receptor family member nhr-2): uncertain, WBPaper00002779
- ceh-6 (Homeobox protein ceh-6): WBPaper00040986 | enriched, WBPaper00061340
- egl-18 (Putative transcription factor egl-18): WBPaper00004833
- hcp-3 (Histone H3-like centromeric protein hcp-3): uncertain, WBPaper00005281

Genes expressed here: enriched, WBPaper00061340 (298):
Y57G11C.51, npp-8, cks-1, Y39G10AL.1, lit-1, R02F2.5, swsn-4, C17G1.5, her-1, gem-4, mfsd-13.1, dnsn-1, Y51H7C.15, nkat-1, fbxc-36, hmg-11, T27A8.7, C17E4.11, F22B8.7, rei-1, kbp-3, ZK177.1, F40G9.14, C44C10.11, fbxc-39,
phac-1, ctr-9, C07A9.13, nurf-1, nsy-1, cutl-18, F53E4.1, phf-30, F47E1.4, fbxb-15, inx-2, sym-2, tlp-1, T28C6.11, ncx-3, C37C3.17, tsp-9, T05H4.11, C01G6.2, sas-5, hil-2, die-1, rsa-2, phf-5, fbxb-37,
cdc-6, phkg-1, ttm-1, C05B5.1, dex-1, mboa-3, Y37A1A.4, D1046.16, C06G4.4, F44F1.4, C29F7.3, cpsf-3, Y54F10BM.9, Y37E3.30, Y46H3C.5, fkb-7, fbxc-25, set-15, ceh-99, fbxb-93, ZK512.1, F38B6.6, C09G4.4, gcna-1, knl-3,
C07D10.5, sas-7, cox-10, sup-26, mig-22, cyb-3, T28B8.1, smrn-1, rha-1, fbxo-11.2, F10E9.11, EEED8.15, C08F1.10, snrp-40.1, nhr-25, Y50D4A.4, cutl-29, art-1, cyb-1, cgef-1, mdf-2, cutl-25, cdk-1, bed-2, C03B1.14,
nrfl-1, taf-2, sms-2, W08F4.13, cog-1, fbxb-78, gdh-1, vab-23, cdc-5L, dnc-1, duxl-1, Y11D7A.7, pid-2, mdt-10, C24H12.6, pigg-1, W04A8.1, sec-61.A, sdz-14, ZK1236.9, H14E04.2, lsy-2, cutl-3, C18D4.6, gex-2,
ZK856.4, nob-1, lin-5, Y38H6C.20, ret-1, ref-2, hmg-1.1, Y52B11A.19, W05H12.2, T28D9.1, pab-2, F56H9.2, glit-1, sto-1, F53C3.11, C25G4.7, ces-2, rgl-1, kle-2, B0228.1, pes-5, C01G6.3, srgp-1, gadr-6, fbxb-99,
sqv-5, F29G9.7, ham-2, F40G9.5, fbxb-100, lin-12, prdx-2, dep-1, taf-7.1, ilkp-1, ZK856.16, plrg-1, smvt-1, str-141, aspm-1, C04E6.7, Y82E9BR.17, ZK1053.4, col-111, F54D5.5, mom-2, gadr-5, K01A2.5, T25B9.8, lon-1,
ctf-18, K09C8.2, igcm-3, ssup-72, F40G9.15, F38A1.8, C48D1.1, vab-1, unc-84, F33E11.3, bub-1, ceh-89, larp-5, egl-38, F36H12.17, ZK930.2, capg-2, F07F6.8, snrp-200, bam-2, mnk-1, rike-1, flh-1, plr-1, tpra-1,
gpn-1, F44F1.6, ins-34, T25D3.3, cec-3, fbxb-101, cnd-1, pals-17, atg-16.2, afd-1, C06E7.4, Y71A12B.15, ZK355.2, fbxb-91, skr-21, cutl-16, his-24, pzls-1, T23F2.5, F36H5.13, sox-2, fbxb-66, F14F7.7, Y65A5A.1, E01G4.5,
ippk-1, hrpa-1, knl-2, T28A8.3, hlh-2, F02D8.4, Y17G9B.2, F40G9.6, fbxb-45, phf-10, parg-1, inx-3, bath-10, sgo-1, tir-1, mcm-7, F52B5.7, T27A1.2, cmt-1, K01A6.5, bmk-1, mix-1, met-2, F40H3.6, pal-1,
his-72, F43G6.4, clec-266, C08B11.9, fah-1, jmjd-2, rgs-1, fbxb-85, ape-1, clc-7, vab-15, plag-15, T04D3.1, C03B1.3, sex-1, T27A1.3, xpc-1, fbxb-56, F14F7.5, B0222.10, citk-2, R119.5, fbxc-40, mig-14, C33A11.2,
gmn-1, top-3B, Y71F9AL.7, F59E12.1, slx-1, C05B5.4, acr-7, H28G03.2, H03G16.5, Y45G5AM.7, sap-49, C17H12.2, nape-1, Y51A2D.21, cutl-9, mob-3, F26A1.7, mab-9, txbp-3, sdn-1, citk-1, F15D3.9, rad-54.L2

Structure: ABprppppap
embryonic cell
Identifier: WBbt:0006439
Parent terms: is a embryonic cell
